Organism: Aspergillus nidulans FGSC A4
Source: Gene Ontology annotations
Aspect: cellular component
Evidence codes: IBA biological aspect of ancestor; IEA electronic annotation

Genes annotated directly (2):
- ANIA_05999: part of, IEA
- cpa-1: part of, IBA; IEA

GO term: carbamoyl-phosphate synthase complex
A protein complex that catalyzes the formation of carbamoyl phosphate; comprises a small subunit that binds and cleaves glutamine, and a large subunit that accepts the ammonia group cleaved from glutamine, binds all of the remaining substrates and effectors, and carries out all of the other catalytic events.
Identifier: GO:0005951
Synonyms: carbamoyl phosphate synthase complex
Parent terms: is a catalytic complex; part of cytoplasm
